microRNA set: MEIS3
Species: Homo sapiens
Database: miEAA, NPInter mature

microRNAs (1):
hsa-miR-130b-3p
